# ATPase binding

Organism: Homo sapiens
Source: Gene Ontology annotations
Aspect: molecular function
Evidence codes: IBA biological aspect of ancestor; IDA direct assay; IEA electronic annotation; IMP mutant phenotype; IPI physical interaction; ISS sequence or structural similarity

Binding to an ATPase, any enzyme that catalyzes the hydrolysis of ATP.

Genes annotated directly (75):
- ABCA1 (ATP binding cassette subfamily A member 1): enables, IPI with ABCA12 PMID:23931754
- ALDOB (aldolase, fructose-bisphosphate B): enables, IDA PMID:17576770
- ANK1 (ankyrin 1): enables, IPI with UniProtKB:P06685 PMID:8159688
- ANK2 (ankyrin 2): enables, ISS (occurs in heart)
- AR (androgen receptor): enables, IDA PMID:12058073
- ATP1B1 (ATPase Na+/K+ transporting subunit beta 1): enables, IPI with ATP1A1 PMID:10636900; IPI with ATP1A3 PMID:10636900; IPI with ATP1A2 PMID:10636900; IPI with ATP1A4 (occurs in sperm) PMID:16861705; 1 more
- ATP1B2 (ATPase Na+/K+ transporting subunit beta 2): enables, IPI with ATP1A1 PMID:10636900; IPI with ATP1A3 PMID:10636900; IPI with ATP1A2 PMID:10636900
- ATP1B3 (ATPase Na+/K+ transporting subunit beta 3): enables, IPI with ATP1A1 PMID:10636900; IPI with ATP1A3 PMID:10636900; IPI with ATP1A2 PMID:10636900; IPI with ATP1A4 (occurs in sperm) PMID:16861705
- ATP5IF1 (ATP synthase inhibitory factor subunit 1): enables, IDA PMID:15528193; ISS; IBA
- ATP6V0A1 (ATPase H+ transporting V0 subunit a1): enables, IPI with ATP6V1G1 PMID:17360703; IPI with ATP6V1G3 PMID:17360703; IBA
- ATP6V0A2 (ATPase H+ transporting V0 subunit a2): enables, IBA
- ATP6V0A4 (ATPase H+ transporting V0 subunit a4): enables, IPI with ATP6V1G1 PMID:17360703; IPI with ATP6V1G3 PMID:17360703; IBA
- ATP6V1E1 (ATPase H+ transporting V1 subunit E1): enables, IPI with RAB11B PMID:20717956
- ATP6V1G1 (ATPase H+ transporting V1 subunit G1): enables, IPI with ATP6V0A1 PMID:17360703; IPI with ATP6V0A4 PMID:17360703
- ATP6V1G3 (ATPase H+ transporting V1 subunit G3): enables, IPI with ATP6V0A1 PMID:17360703; IPI with ATP6V0A4 PMID:17360703
- ATXN3 (ataxin 3): enables, IPI with UniProtKB:Q01853 PMID:17000876; IPI with VCP PMID:22970133
- BBC3 (BCL2 binding component 3): enables, IPI with HSPA8 PMID:26212789
- BRSK2 (BR serine/threonine kinase 2): enables, IDA (has input VCP) PMID:23907667
- CAV1 (caveolin 1): enables, IPI with VCP PMID:24089527; ISS (occurs in sperm; occurs in membrane raft)
- CHMP4A (charged multivesicular body protein 4A): enables, IPI with UniProtKB:Q9CX00 PMID:18209100
- CLPP (caseinolytic mitochondrial matrix peptidase proteolytic subunit): enables, IBA
- DERL1 (derlin 1): enables, IPI with VCP PMID:16186510; IPI with VCP PMID:24089527; IPI with VCP PMID:27714797
- DNAJB1 (DnaJ heat shock protein family (Hsp40) member B1): enables, IPI with UniProtKB:P0DMV8, UniProtKB:P0DMV9 PMID:23921388
- DNAJC10 (DnaJ heat shock protein family (Hsp40) member C10): enables, IPI with HSPA5 PMID:12411443; IEA
- EGFR (epidermal growth factor receptor): enables, ISS (occurs in sperm; occurs in membrane raft)
- ESR1 (estrogen receptor 1): enables, IDA PMID:12058073
- EZR (ezrin): enables, IPI with ABCC2 PMID:17825285
- FBL (fibrillarin rRNA 2'-O-methyltransferase): enables, IPI with UniProtKB:P60122 PMID:17636026; IPI with UniProtKB:Q9WTM5 PMID:17636026
- GABARAPL2 (GABA type A receptor associated protein like 2): enables, ISS PMID:10747018
- HRC (histidine rich calcium binding protein): enables, IPI with ATP2A2 (occurs in heart) PMID:17526652
- LCK (LCK proto-oncogene, Src family tyrosine kinase): enables, IPI with ATP1A1 PMID:15671290
- METTL21A (methyltransferase 21A, HSPA lysine): enables, IPI with UniProtKB:P0DMV8, UniProtKB:P0DMV9 PMID:23921388; IPI with HSPA5 PMID:23921388; IPI with HSPA6 PMID:23921388; IPI with HSPA2 PMID:23921388
- NCSTN (nicastrin): enables, IPI with ATP9A PMID:26094765
- NKD2 (NKD inhibitor of Wnt signaling pathway 2): enables, IPI with ATP1A1 PMID:18504258
- NOP58 (NOP58 ribonucleoprotein): enables, IPI with RUVBL2 PMID:17636026; IPI with RUVBL1 PMID:17636026
- NR1H2 (nuclear receptor subfamily 1 group H member 2): enables, IPI with ABCA12 PMID:23931754
- NUFIP1 (nuclear FMR1 interacting protein 1): enables, IPI with UniProtKB:P60122 PMID:17636026; IPI with UniProtKB:Q9WTM5 PMID:17636026
- PDE4D (phosphodiesterase 4D): enables, IPI with ATP2A2 (occurs in heart) PMID:21903937
- PEX19 (peroxisomal biogenesis factor 19): enables, IPI with ABCD3 PMID:11453642
- PEX26 (peroxisomal biogenesis factor 26): enables, IPI with PEX6 PMID:16257970; IBA
- PGR (progesterone receptor): enables, IDA PMID:12058073
- PIH1D1 (PIH1 domain containing 1): enables, IPI with UniProtKB:P60122 PMID:17636026
- PKD2 (polycystin 2, transient receptor potential cation channel): enables, ISS; IEA
- PLN (phospholamban): enables, ISS PMID:12032137
- PPP3CA (protein phosphatase 3 catalytic subunit alpha): enables, IPI with ATP2B4 (part of negative regulation of calcineurin-NFAT signaling cascade) PMID:15955804
- PSEN1 (presenilin 1): enables, IPI with ATP9A PMID:26094765
- PTPN3 (protein tyrosine phosphatase non-receptor type 3): enables, IPI with VCP PMID:10364224
- RALA (RAS like proto-oncogene A): enables, IPI with RALBP1 PMID:24056301; IEA
- RALB (RAS like proto-oncogene B): enables, IPI with RALBP1 PMID:24056301; IEA
- RDX (radixin): enables, IPI with ABCC2 PMID:17825285
- S100A1 (S100 calcium binding protein A1): enables, IPI with ATP2A2 PMID:12804600
- SELENOS (selenoprotein S): enables, IPI with UniProtKB:Q01853 PMID:24424410
- SLC26A9 (solute carrier family 26 member 9): enables, IPI with CFTR PMID:19289574; IPI with CFTR PMID:20658517
- SLC2A13 (solute carrier family 2 member 13): enables, IPI with ATP9A PMID:26094765
- SLN (sarcolipin): enables, ISS PMID:12032137
- SNTA1 (syntrophin alpha 1): enables, IPI with UniProtKB:F7AAP4 PMID:18591664
- SNU13 (small nuclear ribonucleoprotein 13): enables, IPI with UniProtKB:P60122 PMID:17636026; IPI with UniProtKB:Q9WTM5 PMID:17636026
- SNX10 (sorting nexin 10): enables, IPI with ATP6V1D PMID:21844891
- SRC (SRC proto-oncogene, non-receptor tyrosine kinase): enables, ISS (occurs in sperm; occurs in membrane raft)
- SVIP (small VCP interacting protein): enables, IPI with VCP PMID:17872946
- SYVN1 (synoviolin 1): enables, IPI with VCP PMID:16186510; IPI with VCP PMID:22590560
- TAF9 (TATA-box binding protein associated factor 9): enables, IPI with UniProtKB:P60122 PMID:17636026; IPI with UniProtKB:Q9WTM5 PMID:17636026
- TCIRG1 (T cell immune regulator 1, ATPase H+ transporting V0 subunit a3): enables, IBA
- TMEM106B (transmembrane protein 106B): enables, IPI with ATP6AP1 PMID:28728022; IEA
- TMTC4 (transmembrane O-mannosyltransferase targeting cadherins 4): enables, IPI with ATP2A2 PMID:30188326
- TOR1AIP1 (torsin 1A interacting protein 1): enables, IPI with TOR1A PMID:23569223; IEA
- TOR1AIP2 (torsin 1A interacting protein 2): enables, IPI with TOR1A PMID:23569223; IPI with TOR1B PMID:24275647; IEA
- TRPC1 (transient receptor potential cation channel subfamily C member 1): enables, IPI with ATP2A2 (occurs in platelet; part of intracellular calcium ion homeostasis) PMID:18068335; IPI with ATP2A3 (occurs in platelet; part of intracellular calcium ion homeostasis) PMID:18068335
- TUNAR (transmembrane neural differentiation associated intracellular calcium regulator): enables, IPI with ATP2A3 PMID:34513312; ISS
- UBXN1 (UBX domain protein 1): enables, IPI with VCP PMID:15362974; IPI with VCP (part of negative regulation of ERAD pathway) PMID:21135095
- UBXN6 (UBX domain protein 6): enables, IMP (has input VCP) PMID:26475856
- USP25 (ubiquitin specific peptidase 25): enables, IPI with VCP PMID:22590560
- VCPKMT (valosin containing protein lysine methyltransferase): enables, IPI with VCP PMID:23349634
- WFS1 (wolframin ER transmembrane glycoprotein): enables, IPI with ATP1B1 PMID:17947299; IEA
- ZNHIT6 (zinc finger HIT-type containing 6): enables, IPI with UniProtKB:P60122 PMID:17636026; IPI with UniProtKB:Q9WTM5 PMID:17636026

Genes annotated directly: enables, IEA (13):
DBNDD2 ADCY10 TRPC5 NPLOC4 FXYD7 FXYD3 RUVBL1 ATOX1 SDF2L1 RUVBL2 SNURF FXYD4 NKAIN1

Complexes and other annotated entities (1):
- BAT3 complex: enables, IPI with VCP PMID:21636303

Identifier: GO:0051117
Parent terms: is a enzyme binding
